microRNA set: PSTPIP2
Species: Homo sapiens
Database: miEAA, miRTarBase mature

microRNAs (2):
- hsa-miR-24-3p
- hsa-miR-26b-5p
